# 1-phosphatidylinositol-3-kinase activity

Organism: Candida albicans SC5314
Source: Gene Ontology annotations
Aspect: molecular function
Evidence codes: IBA biological aspect of ancestor; IDA direct assay

Catalysis of the reaction: a 1-phosphatidyl-1D-myo-inositol + ATP = a 1-phosphatidyl-1D-myo-inositol 3-phosphate + ADP + H+.

Genes annotated directly (1):
- VPS34 (phosphatidylinositol 3-kinase): enables, IDA PMID:10870104; IDA PMID:15632428; IBA

Identifier: GO:0016303
Synonyms: 1-phosphatidylinositol 3-kinase activity; PI3-kinase activity; PI3K; PtdIns-3-kinase activity
Parent terms: is a phosphatidylinositol kinase activity
